Malignant tumor of cervix
Homo sapiens, DisGeNET, curated associations

UMLS: C0007847
Class: Neoplastic Process

Associated genes (4):
- TP53 (tumor protein p53): score 0.40; CGI; 0 papers
- FGFR3 (fibroblast growth factor receptor 3): score 0.34; CGI; 0 papers
- KRAS (KRas proto-oncogene, GTPase): score 0.34; CGI; 0 papers
- HRAS (HRas proto-oncogene, GTPase): score 0.32; CGI; 0 papers
